AKT1 (Homo sapiens): relations recorded in curated interaction databases

AKT1 interacts with ABHD15 (BioGRID) [PMID 33961781]; ABI1 (BioGRID) [PMID 34941261]; ABRAXAS1 (BioGRID) [PMID 34941261]; ACAP1 (BioGRID) [PMID 16256741]; ACAT2 (BioGRID) [PMID 25640309]; ACTA1 (BioGRID) [PMID 16568092, 23353701]; ACTB (IntAct/BioGRID) [PMID 20856200]; ADAMTSL4 (IntAct) [PMID 32814053]; AGAP2 (BioGRID) [PMID 22450747]; AGR3 (IntAct/BioGRID) [PMID 25640309]; AHNAK (HPRD) [PMID 11535620]; AHSA1 (BioGRID) [PMID 22504172]; AHSG (IntAct) [PMID 18230642, 18624398]; AKT1S1 (BioGRID/HPRD) [PMID 12524439, 17386266, 24462114, 34941261]; AKT2 (IntAct/BioGRID/HPRD) [PMID 12176337, 28514442, 33961781]; AKT3 (IntAct/BioGRID) [PMID 28514442, 33961781]; AKTIP (BioGRID/HPRD) [PMID 14749367]; ALDOA (BioGRID) [PMID 16027165]; ALYREF (IntAct/DIP/BioGRID) [PMID 18562279]; AMBRA1 (BioGRID) [PMID 34941261]; ANXA2 (IntAct/BioGRID) [PMID 31980649]; ANXA2P2 (IntAct) [PMID 31980649]; APLP2 (HPRD) [PMID 10490823]; APOE (BioGRID) [PMID 34941261]; APOH (IntAct/BioGRID) [PMID 18230642, 18624398].
AKT1 interacts with APP (BioGRID) [PMID 21832049]; APPL1 (BIND/IntAct/BioGRID/HPRD) [PMID 10490823, 12621049, 25241761, 25814554, 29523594]; AR (BIND/BioGRID/HPRD) [PMID 11404460, 12621049, 18332867, 28708672]; ARAF (BioGRID) [PMID 28205554]; ARFIP2 (BioGRID) [PMID 9312003]; ARHGAP9 (BioGRID) [PMID 34941261]; ARHGEF16 (BioGRID) [PMID 34941261]; ARHGEF28 (BioGRID) [PMID 34941261]; ARNT (BioGRID) [PMID 15833858, 28205554]; ARRB1 (BIND/BioGRID) [PMID 16051150, 19262695]; ARRB2 (BIND/IntAct/DIP/BioGRID) [PMID 16051150, 18191226, 19122674, 19262695]; ASXL1 (IntAct/BioGRID) [PMID 18230642, 18624398, 33758188]; ASXL2 (BioGRID) [PMID 23431171]; ATF1 (BioGRID) [PMID 29866190]; ATF2 (BIND) [PMID 15546613]; ATP1A1 (BioGRID) [PMID 16027165]; ATP5PO (BioGRID) [PMID 31980649]; ATP6V0A2 (BioGRID) [PMID 16027165]; ATRX (BioGRID) [PMID 24462114]; ATXN1 (IntAct/HPRD) [PMID 12757707, 32814053]; AURKA (IntAct/BioGRID) [PMID 24412244, 28205554]; BABAM1 (BioGRID) [PMID 26027929]; BAD (IntAct/BioGRID/HPRD) [PMID 9381178, 9651683, 10358075, 11500364, 11994280, 15722337 and 5 more]; BAG2 (IntAct/BioGRID) [PMID 31980649]; BAG6 (BioGRID) [PMID 34941261].
AKT1 interacts with BAIAP2 (BioGRID) [PMID 17430976]; BAIAP2L1 (BioGRID) [PMID 17430976]; BAP1 (BioGRID) [PMID 33758188]; BAX (IntAct) [PMID 26763134]; BBC3 (BioGRID) [PMID 34941261]; BCL10 (IntAct/BioGRID/HPRD) [PMID 16280327, 24412244, 24462114]; BCL2L1 (BioGRID) [PMID 16282323]; BCL2L11 (IntAct/HPRD) [PMID 16282323]; BCL3 (BioGRID) [PMID 28689659]; BECN1 (IntAct/DIP/BioGRID) [PMID 23112296, 28205554, 29669822]; BEX1 (BioGRID) [PMID 16498402]; BLVRA (BioGRID) [PMID 27166089]; BPGM (IntAct/BioGRID) [PMID 18230642, 18624398]; BRAF (IntAct/BioGRID/HPRD) [PMID 10869359, 25241761, 28205554]; BRCA1 (IntAct/BioGRID/HPRD) [PMID 10542266, 19074868, 20085797, 21242970]; BTBD1 (IntAct) [PMID 32814053]; BTRC (BioGRID) [PMID 34941261]; BUB1 (IntAct/BioGRID) [PMID 24412244]; C1QA (BIND) [PMID 16051150]; C1orf174 (BioGRID) [PMID 34941261]; CABLES1 (BioGRID) [PMID 24462114]; CALM1 (BioGRID) [PMID 15840729]; CALM2 (BioGRID) [PMID 15840729]; CALM3 (BioGRID) [PMID 15840729]; CAMK2A (IntAct/BioGRID) [PMID 16027165, 32814053].
AKT1 interacts with CAMK2D (BioGRID) [PMID 24462114]; CAMKK1 (HPRD) [PMID 10833263]; CAPN1 (BioGRID) [PMID 24462114]; CAPN11 (HPRD) [PMID 16139227]; CAPZB (BioGRID) [PMID 35271311]; CARD11 (IntAct) [PMID 24548923]; CARHSP1 (BioGRID) [PMID 15910284]; CASC3 (IntAct/BioGRID) [PMID 25640309]; CASP3 (IntAct/HPRD) [PMID 12124386, 17544405]; CASP9 (HPRD) [PMID 9812896]; CASTOR1 (BioGRID) [PMID 33594058]; CBLC (BioGRID) [PMID 28205554]; CCDC88A (BIND/BioGRID) [PMID 15753085, 16139227]; CCNA2 (IntAct/DIP) [PMID 24670654]; CCND2 (BioGRID) [PMID 28205554]; CCNE1 (BioGRID) [PMID 28205554]; CCNF (BioGRID) [PMID 28954236]; CCNI (IntAct/BioGRID) [PMID 25640309]; CCT2 (IntAct/BioGRID) [PMID 31980649, 34941261]; CCT3 (IntAct/BioGRID) [PMID 31980649]; CCT4 (IntAct/BioGRID) [PMID 31980649]; CCT5 (IntAct/BioGRID) [PMID 31980649]; CCT6A (IntAct/BioGRID) [PMID 31980649]; CCT7 (IntAct/BioGRID) [PMID 31980649]; CCT8 (IntAct/BioGRID) [PMID 31980649].
AKT1 interacts with CD2AP (BioGRID) [PMID 24462114]; CD44 (BioGRID) [PMID 28205554]; CD81 (BioGRID) [PMID 23463506]; CDC37 (IntAct/BioGRID/HPRD) [PMID 12176997, 16156789, 22504172, 24869908, 31980649, 34591612]; CDH1 (IntAct/BioGRID) [PMID 24412244]; CDK4 (BioGRID) [PMID 28205554]; CDK6 (BioGRID) [PMID 28205554]; CDKN1A (IntAct/BioGRID/HPRD) [PMID 11463845, 11756412, 16982699, 25241761]; CDKN1B (IntAct/BioGRID/HPRD) [PMID 12042314, 12244301, 16780593, 25241761, 28919423]; CDKN1C (BioGRID) [PMID 23421998]; CDKN2A (BioGRID) [PMID 28205554]; CDKN2B (BioGRID) [PMID 28205554]; CDKN2C (BioGRID) [PMID 28205554]; CEP57L1 (BioGRID) [PMID 27229929]; CEP76 (IntAct/BioGRID) [PMID 27229929, 32296183]; CGGBP1 (BioGRID) [PMID 34941261]; CHEK1 (HPRD) [PMID 12062056]; CHFR (BioGRID) [PMID 30060952]; CHUK (IntAct/BioGRID/HPRD) [PMID 10485710, 10485711, 11278366, 15710601, 15800029, 17660512 and 1 more]; CKB (BioGRID) [PMID 16027165]; CLASP2 (IntAct/BioGRID) [PMID 25640309]; CLIP3 (BioGRID) [PMID 19139280]; CLK2 (BioGRID) [PMID 20682768]; CLTC (BioGRID) [PMID 16027165]; CMTM8 (BioGRID) [PMID 34941261].
AKT1 interacts with CNKSR3 (BioGRID) [PMID 34941261]; CNOT9 (BioGRID) [PMID 20878056]; COMMD1 (IntAct/BioGRID) [PMID 18230642, 18624398, 20237237]; CREB1 (BioGRID/HPRD) [PMID 9829964, 12519783]; CREBBP (IntAct/BioGRID) [PMID 19995607, 23434580]; CRNN (IntAct/BioGRID) [PMID 34591612]; CSF2RB (IntAct) [PMID 16437163]; CSK (BioGRID) [PMID 19262695, 26344197]; CSNK2A1 (BIND/BioGRID) [PMID 15818404]; CSNK2B (BIND) [PMID 15818404]; CSTB (IntAct/BioGRID) [PMID 34591612]; CTBP1 (BioGRID) [PMID 20361981]; CTDP1 (BioGRID) [PMID 34941261]; CTDSP2 (BioGRID) [PMID 27229929]; CTNNA1 (IntAct/BioGRID) [PMID 24412244]; CTNNB1 (BioGRID) [PMID 15492215, 17287208]; CTTN (BioGRID) [PMID 35831314]; CUL1 (BioGRID) [PMID 29103612]; CYLD (BioGRID) [PMID 23300340]; CYTH1 (IntAct) [PMID 32814053]; DAB2IP (BioGRID) [PMID 19903888, 24912918]; DCTN1 (IntAct/BioGRID) [PMID 21900206]; DDIT4L (IntAct/BioGRID) [PMID 32296183]; DDX5 (IntAct/BioGRID) [PMID 20856200, 35831314]; DHRS2 (HPRD) [PMID 11438723].
AKT1 interacts with DLC1 (BioGRID/HPRD) [PMID 16338927]; DNAJB1 (IntAct/BioGRID) [PMID 18230642, 18624398]; DNAJB6 (BioGRID) [PMID 33961781]; DNM1L (BioGRID) [PMID 34965427]; DNMT1 (IntAct/DIP/BioGRID) [PMID 21151116]; DOCK1 (HPRD) [PMID 15247908]; DSG1 (IntAct/BioGRID) [PMID 31980649]; DSP (IntAct/BioGRID) [PMID 31980649]; DUSP13A (BioGRID) [PMID 27432908]; DUSP13B (BioGRID) [PMID 27432908]; DVL2 (HPRD) [PMID 15262978]; E2F1 (BIND) [PMID 11799067, 15706352, 15731768]; E2F2 (BIND) [PMID 15706352]; E2F3 (BIND) [PMID 15706352]; E2F4 (BIND) [PMID 11799067, 15525513, 15706352, 15782160]; EEF1AKMT3 (BioGRID) [PMID 33961781]; EEF1G (IntAct/BioGRID) [PMID 21900206]; EFHC1 (BioGRID) [PMID 34941261]; EFL1 (BioGRID) [PMID 35831314]; EGFR (IntAct/BioGRID) [PMID 18662999, 24658140, 25402006, 31980649]; EGLN1 (BioGRID) [PMID 27563096]; EIF2AK3 (BioGRID) [PMID 24462114]; EIF4A1 (BioGRID) [PMID 16027165]; EIF4EBP1 (IntAct/BioGRID/HPRD) [PMID 11777913, 25241761]; ELK4 (BIND) [PMID 9130707].
AKT1 interacts with ELMO1 (HPRD) [PMID 15247908]; EMSY (BioGRID) [PMID 22315412]; ENO1 (BioGRID) [PMID 16027165, 34335983]; ENO2 (IntAct/BioGRID) [PMID 16027165, 25640309]; EP300 (IntAct/BioGRID/HPRD) [PMID 11116148, 15224190, 18182168, 20333651, 21775285, 21901101]; EPHA2 (BioGRID) [PMID 28205554]; EPSTI1 (IntAct/BioGRID) [PMID 25640309]; ERBB2 (BioGRID) [PMID 28205554]; ERBB3 (BioGRID) [PMID 21930127]; ESR1 (BioGRID/HPRD) [PMID 11139588]; ESR2 (HPRD) [PMID 15001646]; EZH2 (BioGRID/HPRD) [PMID 16224021]; FAF1 (BioGRID) [PMID 28443643]; FAM110C (IntAct/BioGRID) [PMID 19698782]; FAM168A (BioGRID) [PMID 34941261]; FANCA (BioGRID/HPRD) [PMID 11855836, 14499622]; FANCD2 (BioGRID) [PMID 27097374]; FANCI (BioGRID) [PMID 27097374, 35831314]; FASN (IntAct/BioGRID) [PMID 25640309, 31980649]; FBXO31 (BioGRID) [PMID 29343641]; FBXW7 (IntAct/BioGRID) [PMID 24412244]; FGFR1 (BioGRID) [PMID 25945695]; FGFR4 (BioGRID) [PMID 28205554]; FHL1 (BioGRID) [PMID 22094188]; FKBP5 (BioGRID) [PMID 20605778, 28363942, 30734931].
AKT1 interacts with FLII (BioGRID) [PMID 24462114]; FOXO1 (IntAct/DIP/BioGRID/HPRD) [PMID 10358014, 10358075, 16076959, 18786403, 25241761, 31844113]; FOXO3 (IntAct/BioGRID/HPRD) [PMID 10102273, 21621563, 21775285, 25241761]; FOXO4 (BIND/BioGRID/HPRD) [PMID 11313479, 15688030, 16272144]; FUS (BioGRID) [PMID 29866190]; FXN (BioGRID) [PMID 34941261]; FYN (IntAct) [PMID 32814053]; FZR1 (BioGRID) [PMID 28205554, 33306668]; GAB1 (BioGRID) [PMID 34941261]; GAB2 (BioGRID/HPRD) [PMID 11782427, 34941261]; GABBR2 (BioGRID) [PMID 15905570]; GAL (IntAct) [PMID 32814053]; GAPDH (BioGRID) [PMID 16027165]; GATA1 (BioGRID/HPRD) [PMID 16107690]; GATA2 (BioGRID/HPRD) [PMID 15837948]; GDA (BioGRID) [PMID 16027165]; GET4 (IntAct/BioGRID) [PMID 25640309]; GFAP (IntAct/BioGRID) [PMID 25640309]; GJA1 (BioGRID) [PMID 29931708]; GLI1 (BioGRID) [PMID 23580656]; GLIS2 (BioGRID) [PMID 28205554]; GMPPA (BioGRID) [PMID 34941261]; GNB1 (BioGRID) [PMID 16027165, 19117013]; GOT2 (IntAct) [PMID 15581622]; GPHN (BioGRID) [PMID 35271311].
AKT1 interacts with GPT2 (BioGRID) [PMID 34941261]; GRB10 (BioGRID/HPRD) [PMID 11809791, 15722337]; GRIN2A (IntAct/BioGRID) [PMID 25640309]; GSK3A (BioGRID/HPRD) [PMID 11035810, 11509608, 11546794, 14645548, 14701753, 15678105 and 8 more]; GSK3B (BIND/IntAct/DIP/BioGRID/HPRD) [PMID 8524413, 11035810, 11278246, 14645548, 14701753, 15470047 and 15 more]; H2BC11 (BioGRID) [PMID 36736316]; H2BC17 (BioGRID) [PMID 36736316]; H2BC21 (BioGRID/HPRD) [PMID 9973250, 17510053, 36736316]; H2BC26 (BioGRID) [PMID 36736316]; H2BC3 (BioGRID) [PMID 15905570, 36736316]; HBB (BioGRID) [PMID 16027165]; HDAC3 (BioGRID) [PMID 20026773, 29523594]; HDAC6 (BioGRID) [PMID 28628306]; HEATR3 (BioGRID) [PMID 34941261]; HIF1A (BioGRID) [PMID 28205554]; HK1 (BioGRID) [PMID 16027165]; HMGCS1 (BioGRID) [PMID 19953087]; HMOX1 (HPRD) [PMID 15581622]; HNF4A (BIND) [PMID 15767262]; HNRNPH1 (BioGRID) [PMID 26760575]; HSFY1 (IntAct) [PMID 32814053]; HSFY2 (IntAct) [PMID 32814053]; HSP90AA1 (IntAct/DIP/BioGRID/HPRD) [PMID 10995457, 12176997, 12586360, 15843522, 16027165, 18292230 and 7 more]; HSP90AB1 (IntAct/BioGRID/HPRD) [PMID 10995457, 20650008, 31980649]; HSP90AB3P (IntAct/BioGRID) [PMID 31980649].
AKT1 interacts with HSP90B1 (BioGRID) [PMID 31534518]; HSPA1A (BioGRID) [PMID 31980649]; HSPA1B (BioGRID) [PMID 31980649]; HSPA4 (BioGRID) [PMID 12750378]; HSPA5 (IntAct/BioGRID) [PMID 16027165, 21445305, 32164484]; HSPA6 (IntAct/BioGRID) [PMID 31980649]; HSPA7 (BioGRID) [PMID 31980649]; HSPA8 (IntAct/BioGRID) [PMID 16027165, 24462114, 31980649]; HSPA9 (IntAct/BioGRID) [PMID 20856200, 31980649]; HSPB1 (IntAct/BioGRID) [PMID 11042204, 12740362, 17510053, 23397142, 31980649]; HTT (BIND/IntAct/HPRD) [PMID 12062094, 32814053]; IBTK (BioGRID) [PMID 18596081]; IGF1R (BioGRID) [PMID 29523594]; IGF2R (IntAct/BioGRID) [PMID 34591612]; IGSF8 (BioGRID) [PMID 23463506]; IKBKB (IntAct/BioGRID/HPRD) [PMID 10485711, 15856005, 17660512, 22689577, 25241761]; IKBKG (IntAct/BioGRID) [PMID 17660512, 20098747, 20837477]; IL13RA2 (IntAct/BioGRID) [PMID 25640309]; IL24 (IntAct/BioGRID) [PMID 25640309]; ILK (BioGRID/HPRD) [PMID 9736715, 11313365, 11825911, 18339839]; IMPDH2 (BIND/BioGRID/HPRD) [PMID 10930578]; INTS3 (BioGRID) [PMID 24462114]; IQGAP1 (BioGRID) [PMID 22328503]; IRAK1 (BioGRID/HPRD) [PMID 11976320]; IRF3 (BioGRID) [PMID 21106850].
AKT1 interacts with IRS1 (BioGRID/HPRD) [PMID 10497255, 17640984]; ISCA2 (BioGRID) [PMID 34941261]; ITGB3 (BioGRID/HPRD) [PMID 10896934]; ITPKB (BioGRID) [PMID 34941261]; ITPR1 (IntAct/DIP/BioGRID) [PMID 18250332, 24947355]; ITPR3 (BioGRID) [PMID 18250332]; IWS1 (BioGRID) [PMID 24462114]; JADE1 (BioGRID) [PMID 23824745]; JUN (BIND) [PMID 15546613]; KANK1 (BioGRID) [PMID 18458160]; KAT2A (BioGRID) [PMID 28205554]; KAT2B (IntAct/BioGRID) [PMID 21775285]; KAT6A (BioGRID) [PMID 23431171]; KDELR2 (BioGRID) [PMID 28205554]; KDM4B (BioGRID) [PMID 33706682]; KHSRP (IntAct/DIP) [PMID 19198587]; KIAA1549 (BioGRID) [PMID 10869359, 25241761, 28205554]; KLHL3 (BioGRID) [PMID 26435498]; KLRC1 (BioGRID) [PMID 34941261]; KMT2D (BioGRID) [PMID 28336670]; KRT10 (BioGRID/HPRD) [PMID 11585925]; KRT32 (IntAct/BioGRID) [PMID 34591612]; LANCL2 (BioGRID) [PMID 25273559]; LATS2 (BioGRID) [PMID 28205554]; LDHA (BioGRID) [PMID 16027165].
AKT1 interacts with LRRK2 (IntAct/BioGRID) [PMID 21658387]; LTB4R2 (IntAct/BioGRID) [PMID 22044535]; MAGEB1 (BioGRID) [PMID 34941261]; MAP2K3 (BioGRID) [PMID 28205554]; MAP2K4 (BioGRID/HPRD) [PMID 11707464, 15998799]; MAP2K5 (BioGRID) [PMID 28205554]; MAP2K6 (BioGRID) [PMID 28205554]; MAP3K11 (BioGRID/HPRD) [PMID 12458207]; MAP3K5 (IntAct/BioGRID/HPRD) [PMID 11154276]; MAP3K8 (BioGRID/HPRD) [PMID 12138205]; MAPK1 (HPRD) [PMID 16888650]; MAPK14 (IntAct/BioGRID/HPRD) [PMID 11042204, 16888650, 16982329, 23397142, 28205554]; MAPK4 (BioGRID) [PMID 30688659]; MAPK8 (BioGRID/HPRD) [PMID 16888650, 20186153]; MAPK8IP1 (BioGRID/HPRD) [PMID 12194869, 15998799, 16343492]; MAPK9 (BioGRID) [PMID 20186153]; MAPKAP1 (IntAct/DIP/BioGRID) [PMID 16962653, 18566586, 21177249, 24670654, 28264193]; MAPKAPK2 (IntAct/BioGRID/HPRD) [PMID 11042204, 17510053, 25241761]; MAPT (IntAct/DIP/BioGRID) [PMID 17512525, 18292230, 19014373, 31358653]; MARK2 (BioGRID) [PMID 18292230]; MARK4 (BioGRID) [PMID 34941261]; MATK (BioGRID) [PMID 19299420]; MBP (HPRD) [PMID 15784622]; MDH1 (BioGRID) [PMID 16027165]; MDM2 (BIND/IntAct/DIP/BioGRID/HPRD) [PMID 11715018, 11923280, 11960368, 12145204, 15527798, 18332867 and 6 more].
AKT1 interacts with MDM4 (HPRD) [PMID 16163388]; MEF2D (BioGRID) [PMID 34941261]; MESD (IntAct/BioGRID) [PMID 32296183]; METTL1 (BIND/BioGRID/HPRD) [PMID 15861136]; MLF2 (BioGRID) [PMID 34941261]; MLH3 (IntAct/BioGRID) [PMID 24412244]; MOK (BioGRID) [PMID 34941261]; MRC2 (IntAct/BioGRID) [PMID 25640309]; MS4A2 (HPRD) [PMID 19356729]; MSH2 (IntAct/BioGRID) [PMID 24412244, 28205554]; MST1R (BioGRID/HPRD) [PMID 12919677, 14505491]; MT-CO2 (BioGRID) [PMID 33152664]; MTA3 (IntAct/BioGRID) [PMID 25640309]; MTCP1 (BIND/BioGRID/HPRD) [PMID 10983986, 11707444]; MTOR (IntAct/DIP/BioGRID/HPRD) [PMID 10910062, 11438723, 14970221, 15718470, 17660512, 18505677 and 16 more]; MTUS2 (BioGRID) [PMID 26871637]; MUL1 (BioGRID) [PMID 22410793]; MXD1 (IntAct/DIP/BioGRID) [PMID 18451027, 19526459]; MYC (BioGRID) [PMID 28205554]; MYH9 (BioGRID) [PMID 24462114]; NCF1 (BIND/HPRD) [PMID 12734380]; NCF2 (BioGRID) [PMID 12515553]; NCKIPSD (BioGRID) [PMID 34941261]; NCOA2 (BIND) [PMID 15767262]; NCOA4 (IntAct/BioGRID) [PMID 18230642, 18624398].
AKT1 interacts with NCOR2 (BioGRID) [PMID 16613989]; NEDD4 (BioGRID) [PMID 19953087, 23195959, 31390487]; NEDD4L (BioGRID) [PMID 34941261]; NF1 (BioGRID) [PMID 28205554]; NF2 (BioGRID) [PMID 17891137, 21750658, 28205554]; NFE2L2 (BioGRID) [PMID 24704364]; NFKBIA (BioGRID) [PMID 11278366]; NGB (BioGRID) [PMID 23904011]; NHERF1 (BioGRID) [PMID 25492869]; NIBAN1 (IntAct/BioGRID) [PMID 22510990]; NKD1 (BioGRID) [PMID 34941261]; NLGN3 (IntAct/BioGRID) [PMID 21653829]; NOL4 (BioGRID) [PMID 27229929]; NOP56 (IntAct/BioGRID) [PMID 31980649]; NOS3 (IntAct/BioGRID/HPRD) [PMID 10376603, 11425855, 11696579, 23397142, 25241761]; NOTCH1 (BioGRID) [PMID 18440314, 27229929]; NPM1 (BioGRID) [PMID 16417524, 18931307]; NQO1 (BioGRID) [PMID 31358653]; NR2F2 (IntAct/BioGRID) [PMID 28514442, 33961781]; NR3C1 (IntAct/HPRD) [PMID 16888650, 24291004]; NR4A1 (BioGRID/HPRD) [PMID 11274386]; NRAS (IntAct/BioGRID) [PMID 24412244]; NRIP2 (BioGRID) [PMID 34941261]; NSD3 (IntAct/BioGRID) [PMID 25640309]; NSF (BioGRID) [PMID 16027165].
AKT1 interacts with OFD1 (BioGRID) [PMID 34941261]; OSBPL11 (BioGRID) [PMID 34941261]; OSGIN1 (IntAct/BioGRID) [PMID 25640309]; OXSR1 (BioGRID) [PMID 34941261]; P2RX3 (BIND) [PMID 15767262]; PA2G4 (BioGRID) [PMID 21930127]; PAK1 (IntAct/BioGRID/HPRD) [PMID 12138087, 14749719, 15784622, 23397142, 24886428]; PCGF2 (BioGRID) [PMID 33664452, 34941261]; PCK1 (BioGRID) [PMID 32322062]; PDE3A (BioGRID) [PMID 17124499]; PDE3B (BioGRID/HPRD) [PMID 10454575, 33961781]; PDGFRA (BioGRID) [PMID 28205554]; PDHB (IntAct/BioGRID) [PMID 25640309, 36736316]; PDK1 (BIND/IntAct/BioGRID) [PMID 15678105, 27166089, 27505672, 34278744]; PDK2 (HPRD) [PMID 10438924]; PDPK1 (BIND/IntAct/DIP/BioGRID/HPRD) [PMID 11313365, 11438723, 11825911, 15718470, 18662999, 21775285 and 8 more]; PDZK1 (BioGRID) [PMID 24869908]; PEA15 (BIND/HPRD) [PMID 12808093]; PEBP1 (BioGRID) [PMID 16027165]; PEBP4 (IntAct) [PMID 19197339]; PFKFB1 (BioGRID) [PMID 15896703]; PFKFB2 (HPRD) [PMID 12853467]; PFKP (BioGRID) [PMID 29038421]; PHB2 (BioGRID/HPRD) [PMID 15173318]; PHLPP1 (BIND/BioGRID) [PMID 15808505, 20605778, 27097374].
AKT1 interacts with PHLPP2 (IntAct/DIP) [PMID 24670654]; PI4K2B (IntAct/BioGRID) [PMID 18230642, 18624398]; PIAS1 (BioGRID) [PMID 17533377]; PIAS2 (BIND/IntAct/BioGRID) [PMID 15580267, 17533377, 25241761]; PICK1 (IntAct/BioGRID) [PMID 25640309]; PIK3CA (BioGRID) [PMID 19117013, 21041639, 21816939, 25793261]; PIK3CB (BioGRID) [PMID 26344197]; PIK3R1 (BioGRID/HPRD) [PMID 10527852, 16507111, 16799564, 19117013, 28205554]; PINK1 (BioGRID) [PMID 21177249]; PIP5K1C (BioGRID) [PMID 26149501]; PKD1 (BioGRID) [PMID 24462114]; PKD2 (BioGRID) [PMID 24462114]; PKM (IntAct) [PMID 24606918]; PKN1 (IntAct/DIP) [PMID 23223530]; PKN2 (BioGRID/HPRD) [PMID 10926925]; PLCG1 (IntAct/BioGRID) [PMID 16525023]; PLEKHA4 (BioGRID) [PMID 31091453]; PLEKHO1 (BioGRID) [PMID 17942896]; PLK1 (BioGRID) [PMID 34718347]; PLP1 (IntAct/BioGRID) [PMID 25640309]; PLXNA1 (HPRD) [PMID 15187088]; PLXNB1 (BioGRID) [PMID 19805522]; PML (BioGRID) [PMID 16417524]; PMS2 (IntAct/BioGRID) [PMID 24412244]; POP4 (BioGRID) [PMID 34941261].
AKT1 interacts with POP7 (BioGRID) [PMID 34941261]; PPIA (BioGRID) [PMID 16027165]; PPL (IntAct/BioGRID/HPRD) [PMID 12176997, 12244133, 18230642, 18624398]; PPM1A (IntAct/BioGRID/HPRD) [PMID 15016818, 25241761]; PPM1H (BioGRID) [PMID 34941261]; PPP1CA (IntAct/BioGRID) [PMID 14645548, 16186112, 20186153]; PPP1CB (BioGRID) [PMID 20186153]; PPP1CC (BioGRID) [PMID 17274640]; PPP1R11 (BioGRID) [PMID 34941261]; PPP2CA (IntAct/DIP/BioGRID/HPRD) [PMID 11438723, 11839802, 16044149, 18191226, 20005908, 20186153 and 2 more]; PPP2R1A (IntAct/BioGRID) [PMID 16044149, 22569334]; PPP3CA (BioGRID) [PMID 20605778]; PREB (BioGRID) [PMID 36736316]; PREX1 (BioGRID) [PMID 21339740]; PRG2 (HPRD) [PMID 10698680]; PRKACA (IntAct) [PMID 32814053]; PRKAR1A (BioGRID) [PMID 34941261]; PRKCB (IntAct/BioGRID) [PMID 19605547, 25640309, 31980649]; PRKCQ (BioGRID/HPRD) [PMID 7811263, 11410591]; PRKCZ (IntAct/BioGRID/HPRD) [PMID 10085094, 18353613, 18650932]; PRKDC (BIND/BioGRID/HPRD) [PMID 15262962, 15678105]; PRKN (BioGRID) [PMID 35256949, 35509820]; PRPF8 (HPRD) [PMID 17554339]; PRUNE2 (IntAct) [PMID 32814053]; PSMB4 (BioGRID) [PMID 16027165].
AKT1 interacts with PSMC5 (IntAct/BioGRID) [PMID 25640309]; PSRC1 (BioGRID) [PMID 34941261]; PTEN (BioGRID/HPRD) [PMID 12077256, 20605778, 28205554]; PTGDS (IntAct/BioGRID) [PMID 25640309]; PTK2 (BioGRID) [PMID 25792870]; PTPA (BioGRID) [PMID 14645548, 17505062]; PTPN1 (HPRD) [PMID 11579209]; PTPN11 (BioGRID) [PMID 19299420]; PTPN3 (IntAct/BioGRID) [PMID 25640309]; PYCR3 (BioGRID) [PMID 34941261]; PYGO2 (BioGRID) [PMID 26170450]; RAB3D (HPRD) [PMID 11903042]; RAC1 (BioGRID/HPRD) [PMID 10617634]; RAF1 (IntAct/BioGRID/HPRD) [PMID 10576742, 19058874, 19197339, 25241761, 28205554]; RAP1GDS1 (BioGRID) [PMID 34941261]; RARA (IntAct/BioGRID) [PMID 16417524, 18931307, 23693014]; RASD2 (BioGRID) [PMID 22683505]; RASL10B (IntAct/BioGRID) [PMID 25640309]; RASSF1 (BioGRID) [PMID 28205554]; RB1 (BIND) [PMID 15767262]; RBBP5 (IntAct/BioGRID) [PMID 32707033]; RBL2 (BIND) [PMID 15525513]; RCN2 (IntAct/BioGRID) [PMID 31980649]; REPS1 (BioGRID) [PMID 34941261]; REX1BD (BioGRID) [PMID 34941261].
AKT1 interacts with RGCC (IntAct/BioGRID) [PMID 19162005]; RHEBL1 (HPRD) [PMID 16098514]; RICTOR (IntAct/BioGRID) [PMID 15718470, 16603397, 18566587, 19402821, 21177249, 21339740 and 7 more]; RIGI (BioGRID) [PMID 32513696]; RLIM (BioGRID) [PMID 35013159]; RNF11 (BioGRID) [PMID 16123141]; RNF115 (BioGRID) [PMID 16123141]; RNF14 (BioGRID) [PMID 33961781]; RNF20 (BioGRID) [PMID 35831314]; RNF40 (BioGRID) [PMID 35831314]; RNF8 (BioGRID) [PMID 32597970]; RPE (BioGRID) [PMID 26344197]; RPL23 (IntAct/BioGRID) [PMID 20368287]; RPS27A (IntAct/DIP/BioGRID) [PMID 18292230, 31980649]; RPS6KA1 (BioGRID) [PMID 31678930]; RPS6KB1 (IntAct/BioGRID) [PMID 11438723, 15149849, 25241761]; RPS6KB2 (BioGRID) [PMID 35271311]; RPTOR (BioGRID) [PMID 21339740]; RSL1D1 (IntAct/BioGRID) [PMID 31980649]; RUNX2 (HPRD) [PMID 15262978]; RUVBL2 (BioGRID) [PMID 34941261]; S100A14 (IntAct/BioGRID) [PMID 25640309]; S100A3 (IntAct/BioGRID) [PMID 34591612]; S1PR1 (HPRD) [PMID 11583630]; SERPINB5 (IntAct/BioGRID) [PMID 25640309].
AKT1 interacts with SERTAD4 (IntAct/BioGRID) [PMID 20368287]; SETDB1 (IntAct/BioGRID) [PMID 17577629, 36077559]; SFMBT2 (BioGRID) [PMID 34941261]; SFN (IntAct/BioGRID) [PMID 20005908]; SH2B2 (HPRD) [PMID 16141217]; SH3RF1 (IntAct/BioGRID) [PMID 17535800]; SHANK2 (BioGRID) [PMID 34941261]; SHQ1 (BioGRID) [PMID 34941261]; SIRPA (BioGRID) [PMID 19299420]; SIRT1 (IntAct/BioGRID) [PMID 21775285]; SIRT2 (BioGRID) [PMID 34965427]; SIRT6 (BioGRID) [PMID 25074979]; SKI (BioGRID) [PMID 19875456]; SKP2 (BioGRID) [PMID 19270694, 19270695, 21358672, 23911321]; SLC25A3 (IntAct/BioGRID) [PMID 31980649]; SLC9A1 (BioGRID) [PMID 27751915]; SLFN5 (BioGRID) [PMID 34941261]; SMAD2 (IntAct/BioGRID/HPRD) [PMID 16362038, 24412244]; SMAD3 (IntAct/BioGRID/HPRD) [PMID 16362038, 25241761]; SMAD4 (IntAct/BioGRID/HPRD) [PMID 16362038, 23397142]; SMAD7 (BioGRID/HPRD) [PMID 16362038]; SMARCB1 (BioGRID) [PMID 16568092]; SMARCC1 (BioGRID) [PMID 16568092, 34941261]; SMARCC2 (BioGRID) [PMID 16568092]; SMYD3 (BIND) [PMID 15235609].
AKT1 interacts with SNAI1 (BioGRID) [PMID 22158034]; SNCA (BioGRID) [PMID 21474915]; SNCB (IntAct/BioGRID) [PMID 25640309]; SOAT2 (IntAct) [PMID 25640309]; SORBS1 (BioGRID) [PMID 34941261]; SORBS2 (HPRD) [PMID 15784622]; SOSTDC1 (BioGRID) [PMID 32801337]; SOX2 (BioGRID) [PMID 26498353, 30894683]; SOX4 (BioGRID) [PMID 28205554]; SP1 (BioGRID) [PMID 15342781]; SP3 (BioGRID) [PMID 15342781]; SPACA6 (BioGRID) [PMID 34941261]; SPATA33 (BioGRID) [PMID 34941261]; SPRR3 (IntAct/BioGRID) [PMID 34591612]; SRC (IntAct/BioGRID/HPRD) [PMID 11445557, 16888650, 23242524, 25241761]; SRF (BIND) [PMID 15610731]; SRPK2 (BioGRID) [PMID 19592491]; SRR (IntAct/BioGRID) [PMID 25640309]; SRSF5 (BioGRID) [PMID 36736316]; SSB (BioGRID) [PMID 35831314]; SSC4D (BioGRID) [PMID 33961781]; SSH1 (BioGRID) [PMID 25100728]; ST14 (IntAct/BioGRID) [PMID 25640309]; STAT1 (HPRD) [PMID 15284024, 17660512]; STAT3 (BIND) [PMID 16007214].
AKT1 interacts with STK11 (IntAct/BioGRID) [PMID 24412244, 28205554]; STK3 (BioGRID) [PMID 20086174, 20231902]; STK4 (IntAct/BioGRID) [PMID 17932490]; STOX1 (BioGRID) [PMID 34941261]; STUB1 (IntAct/DIP/BioGRID) [PMID 18292230, 21767636]; SUGT1 (IntAct/BioGRID) [PMID 32707033]; SULT4A1 (IntAct/BioGRID) [PMID 25640309]; SUPT6H (BioGRID) [PMID 19299420]; SYTL1 (BioGRID) [PMID 15998322]; TBC1D4 (BioGRID) [PMID 11994271]; TBC1D7 (BioGRID) [PMID 30143532]; TBCE (BioGRID) [PMID 34941261]; TBK1 (BioGRID) [PMID 21106850, 28716898]; TCL1A (BIND/IntAct/BioGRID/HPRD) [PMID 10983986, 11707444, 12009899, 19770358, 25416956, 25910212 and 4 more]; TCL1B (BIND/BioGRID/HPRD) [PMID 10983986, 11707444]; TCOF1 (IntAct/BioGRID) [PMID 26496610]; TCP1 (IntAct/BioGRID) [PMID 31980649]; TEAD2 (BioGRID) [PMID 28205554]; TEK (BioGRID) [PMID 25792870]; TERF2IP (IntAct/BioGRID) [PMID 21044950]; TERT (IntAct/BioGRID/HPRD) [PMID 10224060, 15843522, 18775701, 28205554]; TFF1 (IntAct/BioGRID) [PMID 25640309]; THEM4 (IntAct/DIP/BioGRID/HPRD) [PMID 11598301, 19541650, 22309289, 24670654]; THRSP (IntAct/BioGRID) [PMID 25640309]; TIPARP (BioGRID) [PMID 35439318].
AKT1 interacts with TLR2 (IntAct/BioGRID) [PMID 24412244]; TMCC2 (BioGRID) [PMID 26871637]; TMEM126B (BioGRID) [PMID 29464284]; TNFAIP3 (BioGRID) [PMID 36411371]; TNFRSF1A (BioGRID) [PMID 28205554]; TNFSF11 (HPRD) [PMID 10635328]; TNK2 (BioGRID) [PMID 25257795, 25945695]; TOP3B (BioGRID) [PMID 35748872]; TOPBP1 (IntAct/BioGRID/HPRD) [PMID 17006541]; TP53 (BioGRID) [PMID 28205554]; TPM2 (IntAct/BioGRID) [PMID 20856200]; TPM4 (IntAct/BioGRID) [PMID 20856200]; TRAF4 (BioGRID) [PMID 24993240, 33152664, 36077559]; TRAF6 (BioGRID) [PMID 19713527, 21816939, 34938598]; TRHDE (IntAct/BioGRID) [PMID 20856200]; TRIB3 (BioGRID/HPRD) [PMID 12791994, 30071535, 31844113]; TRIM13 (BioGRID) [PMID 21333377]; TRIM15 (BioGRID) [PMID 25450970]; TRIM24 (BioGRID) [PMID 35803934]; TRIM67 (BioGRID) [PMID 36215168]; TRIT1 (BioGRID) [PMID 34941261]; TRMT2B (BioGRID) [PMID 27229929]; TRMT61A (BioGRID) [PMID 35831314]; TSC1 (BioGRID/HPRD) [PMID 12167664, 15342917, 28205554]; TSC2 (BIND/BioGRID/HPRD) [PMID 12150915, 12438239, 15342917].
AKT1 interacts with TTC3 (IntAct/BioGRID) [PMID 20059950]; TUBA1A (BioGRID) [PMID 28628306]; TUBB (BioGRID) [PMID 16027165, 20856200]; TUBB4B (IntAct) [PMID 20856200]; TXN (IntAct) [PMID 32814053]; UBA52 (IntAct/DIP/BioGRID) [PMID 18292230, 31980649]; UBB (IntAct/DIP/BioGRID) [PMID 18292230, 31980649]; UBC (IntAct/DIP/BioGRID) [PMID 18292230, 31980649]; UBE2S (BioGRID) [PMID 27593939]; UBR5 (BioGRID) [PMID 32867711]; UCHL1 (IntAct/BioGRID) [PMID 16027165, 25640309]; UCK2 (BioGRID) [PMID 24462114]; UHRF1 (BioGRID) [PMID 36593255]; UMPS (BioGRID) [PMID 33961781]; URI1 (BioGRID) [PMID 34941261]; USP1 (BioGRID) [PMID 27097374]; USP10 (BioGRID) [PMID 34983926]; USP33 (BioGRID) [PMID 36658650]; USP4 (BioGRID) [PMID 22706160]; USP50 (BioGRID) [PMID 34941261]; USP8 (BioGRID) [PMID 17210635]; UXS1 (HPRD) [PMID 11877387]; VASP (BioGRID) [PMID 35271311]; VCP (BioGRID) [PMID 16027165, 16551632, 23383273]; VEGFA (HPRD) [PMID 17318185].
AKT1 interacts with VHL (BioGRID) [PMID 27563096]; VIM (IntAct/BioGRID) [PMID 20856200]; WDR48 (BioGRID) [PMID 35831314]; WDR53 (BioGRID) [PMID 34941261]; WEE1 (BioGRID) [PMID 15964826]; WFS1 (BioGRID) [PMID 24462114]; WNK1 (HPRD) [PMID 14611643]; WNK4 (BioGRID) [PMID 20525693]; XAF1 (IntAct/BioGRID) [PMID 32296183, 33961781]; XIAP (IntAct/BioGRID/HPRD) [PMID 14645242, 23640046, 25241761, 33631302]; YAP1 (HPRD) [PMID 12535517]; YBX1 (BIND/BioGRID/HPRD) [PMID 15806160, 16354698]; YIF1B (BioGRID) [PMID 34941261, 36736316]; YWHAE (BioGRID) [PMID 16027165]; YWHAG (BioGRID) [PMID 16027165]; YWHAZ (BIND/BioGRID/HPRD) [PMID 11956222, 16027165]; ZBTB33 (BioGRID) [PMID 35851744]; ZC3HAV1 (BioGRID) [PMID 34941261]; ZDHHC18 (BioGRID) [PMID 30658672]; ZDHHC23 (BioGRID) [PMID 30658672]; ZFP36L1 (BioGRID) [PMID 17030608]; ZHX1 (IntAct/BioGRID) [PMID 21900206]; ZNF691 (IntAct/BioGRID) [PMID 25640309]; ZRANB1 (BioGRID) [PMID 29748601].
AKT1 is in a complex with APPL1 (CORUM) [PMID 12621049, 29523594]; AR (CORUM) [PMID 12621049]; CTTN (CORUM) [PMID 15339924]; FANCD2 (CORUM) [PMID 27097374]; FANCI (CORUM) [PMID 27097374]; FOXO1 (CORUM) [PMID 18388859]; GNA13 (CORUM) [PMID 15339924]; HAX1 (CORUM) [PMID 15339924]; HDAC3 (CORUM) [PMID 29523594]; HSP90AA1 (CORUM) [PMID 11425855]; NOS3 (CORUM) [PMID 11425855]; NQO2 (CORUM) [PMID 24968355]; PHLPP1 (CORUM) [PMID 27097374]; PHLPP2 (CORUM) [PMID 27097374]; TCL1A (CORUM) [PMID 10983986]; USP1 (CORUM) [PMID 27097374]; WDFY2 (CORUM) [PMID 18388859]; WDR48 (CORUM) [PMID 27097374]; YBX1 (CORUM) [PMID 15806160].